Organism: Mus musculus
Source: Alliance of Genome Resources curated wild-type expression
Aspect: anatomical structure

Genes expressed here (68):
- Uri1 (URI1, prefoldin-like chaperone): (TS28, immunohistochemistry) PMID:9878255
- Cntn2 (contactin 2): (TS28, immunohistochemistry) PMID:8089271; (TS27, immunohistochemistry) PMID:8089271
- Cdh22 (cadherin 22): (TS28, RNA in situ) PMID:22102170; (TS27, RNA in situ) PMID:22102170
- Adcy2 (adenylate cyclase 2): (TS28, RNA in situ) PMID:16615126
- Slc1a3 (solute carrier family 1 (glial high affinity glutamate transporter), member 3): (TS27, RNA in situ) PMID:8601800; (TS28, RNA in situ) PMID:8601800
- Gpr155 (G protein-coupled receptor 155): (TS28, RNA in situ) PMID:20537985
- Ranbp1 (RAN binding protein 1): (TS28, immunohistochemistry) PMID:14614146
- Lynx1 (Ly6/neurotoxin 1): (TS28, RNA in situ) PMID:16236524
- Hcn1 (hyperpolarization activated cyclic nucleotide gated potassium channel 1): (TS28, immunohistochemistry) PMID:25761792
- Tspan5 (tetraspanin 5): (TS27, RNA in situ) PMID:11472858
- Lingo1 (leucine rich repeat and Ig domain containing 1): (TS28, immunohistochemistry) PMID:18186492
- Camk1 (calcium/calmodulin-dependent protein kinase I): (TS28, RNA in situ) PMID:17056143
- Grm1 (glutamate receptor, metabotropic 1): (TS28, immunohistochemistry) PMID:25047565
- Chl1 (cell adhesion molecule L1-like): (TS28, RNA in situ) PMID:10103075
- Elfn1 (leucine rich repeat and fibronectin type III, extracellular 1): (TS27, immunohistochemistry) PMID:25047565; (TS28, immunohistochemistry) PMID:25047565
- Kirrel3 (kirre like nephrin family adhesion molecule 3): (TS28, immunohistochemistry) PMID:16874800
- Rspo1 (R-spondin 1): (TS28, RNA in situ) PMID:37651925
- Lncenc1 (long non-coding RNA, embryonic stem cells expressed 1): (TS28, knock-in reporter) PMID:26034286
- Cxcl12 (C-X-C motif chemokine ligand 12): (TS28, RNA in situ) PMID:11983855
- Hcn4 (hyperpolarization-activated, cyclic nucleotide-gated K+ 4): (TS28, immunohistochemistry) PMID:25761792
- Slc30a3 (solute carrier family 30 (zinc transporter), member 3): (TS28, RNA in situ) PMID:12401442
- Cadps2 (Ca2+-dependent activator protein for secretion 2): (TS28, immunohistochemistry) PMID:16506193
- Pvalb (parvalbumin): (TS28, immunohistochemistry) PMID:25761792
- Nav2 (neuron navigator 2): (TS28, RNA in situ) PMID:32081718
- Cxcr4 (C-X-C motif chemokine receptor 4): (TS28, RNA in situ) PMID:11983855
- Cdh9 (cadherin 9): (TS28, RNA in situ) PMID:22102170; (TS27, RNA in situ) PMID:22102170
- Pcna (proliferating cell nuclear antigen): (TS28, immunohistochemistry) PMID:9831645
- Nwd1 (NACHT and WD repeat domain containing 1): (TS28, immunohistochemistry) PMID:30004576
- Calb2 (calbindin 2): (TS28, immunohistochemistry) PMID:15939089; (TS28, immunohistochemistry) PMID:30861578; 1 more
- Camk1g (calcium/calmodulin-dependent protein kinase I gamma): (TS28, RNA in situ) PMID:17056143
- Rspo3 (R-spondin 3): (TS28, RNA in situ) PMID:37651925
- Sv2a (synaptic vesicle glycoprotein 2a): (TS28, western) PMID:23937191; (TS28, immunohistochemistry) PMID:23937191
- Ccnd2 (cyclin D2): (TS28, immunohistochemistry) PMID:16627858
- Zbtb20 (zinc finger and BTB domain containing 20): (TS28, immunohistochemistry) PMID:11744704; (TS28, RNA in situ) PMID:11744704
- Sox2 (SRY (sex determining region Y)-box 2): (TS28, immunohistochemistry) PMID:41630050
- Grm7 (glutamate receptor, metabotropic 7): (TS28, immunohistochemistry) PMID:25047565
- Cdh6 (cadherin 6): (TS28, RNA in situ) PMID:22102170
- Gfap (glial fibrillary acidic protein): (TS28, immunohistochemistry) PMID:16061694; (TS28, immunohistochemistry) PMID:16052498
- Cdh19 (cadherin 19, type 2): (TS28, RNA in situ) PMID:22102170; (TS27, RNA in situ) PMID:22102170
- Cdh18 (cadherin 18): (TS28, RNA in situ) PMID:22102170; (TS27, RNA in situ) PMID:22102170
- Fzd9 (frizzled class receptor 9): (TS27, immunohistochemistry) PMID:15939089; (TS28, immunohistochemistry) PMID:15939089
- Cdh20 (cadherin 20): (TS28, RNA in situ) PMID:22102170; (TS27, RNA in situ) PMID:22102170
- Cdh10 (cadherin 10): (TS27, RNA in situ) PMID:22102170; (TS28, RNA in situ) PMID:22102170
- Tenm1 (teneurin transmembrane protein 1): (TS28, immunohistochemistry) PMID:12915301
- Tubb3 (tubulin, beta 3 class III): (TS28, immunohistochemistry) PMID:16061694
- Cdh24 (cadherin-like 24): (TS27, RNA in situ) PMID:22102170; (TS28, RNA in situ) PMID:22102170
- Crbn (cereblon): (TS28, immunohistochemistry) PMID:20131966
- Sv2b (synaptic vesicle glycoprotein 2b): (TS28, immunohistochemistry) PMID:23937191; (TS28, western) PMID:23937191
- Cdh11 (cadherin 11): (TS27, RNA in situ) PMID:22102170; (TS28, RNA in situ) PMID:22102170
- Melk (maternal embryonic leucine zipper kinase): (TS28, RNA in situ) PMID:16061694
- Cdh7 (cadherin 7, type 2): (TS28, RNA in situ) PMID:22102170; (TS27, RNA in situ) PMID:22102170
- Nrp2 (neuropilin 2): (TS28, RNA in situ) PMID:10707970
- Lpar4 (lysophosphatidic acid receptor 4): (TS28, immunohistochemistry) PMID:41411209
- Cdh12 (cadherin 12): (TS28, RNA in situ) PMID:22102170
- Tnk2 (tyrosine kinase, non-receptor, 2): (TS28, RNA in situ) PMID:16052498
- Cdh8 (cadherin 8): (TS28, RNA in situ) PMID:22102170
- Adcy1 (adenylate cyclase 1): (TS28, RNA in situ) PMID:15844169
- Tenm2 (teneurin transmembrane protein 2): (TS28, immunohistochemistry) PMID:12915301
- Ppt1 (palmitoyl-protein thioesterase 1): (TS28, immunohistochemistry) PMID:10611498
- Cdkl5 (cyclin dependent kinase like 5): (TS28, immunohistochemistry) PMID:18701457
- Plppr5 (phospholipid phosphatase related 5): (TS28, immunohistochemistry) PMID:35496908
- Cyp46a1 (cytochrome P450, family 46, subfamily a, polypeptide 1): (TS28, immunohistochemistry) PMID:18241055
- Slc1a2 (solute carrier family 1 (glial high affinity glutamate transporter), member 2): (TS27, RNA in situ) PMID:8601800; (TS28, RNA in situ) PMID:8601800
- Rspo2 (R-spondin 2): (TS28, RNA in situ) PMID:37651925
- Septin1 (septin 1): (TS28, immunohistochemistry) PMID:32146512
- Dmrta2 (doublesex and mab-3 related transcription factor like family A2): (TS28, immunohistochemistry) PMID:41630050
- Gad1 (glutamate decarboxylase 1): (TS28, RNA in situ) PMID:25322942
- Neurod6 (neurogenic differentiation 6): (TS28, knock-in reporter) PMID:17146780

Structure: dentate gyrus hilus
Identifier: EMAPA:35277
Parent terms: part of dentate gyrus
